Organism: Homo sapiens
Source: DisGeNET, all sources
Class: Disease or Syndrome

Score 0.1 to 0.3 (1):
- MRC1 (mannose receptor C-type 1)

Score below 0.1, mostly text-mined (81):
- MFSD6 (major facilitator superfamily domain containing 6)
- IL6 (interleukin 6)
- IL10RB (interleukin 10 receptor subunit beta)
- IL18R1 (interleukin 18 receptor 1)
- EBI3 (Epstein-Barr virus induced 3)
- ABL1 (ABL proto-oncogene 1, non-receptor tyrosine kinase)
- ANPEP (alanyl aminopeptidase, membrane)
- CANX (calnexin)
- IFNG (interferon gamma)
- IL12B (interleukin 12B)
- LSAMP (limbic system associated membrane protein)
- POLA1 (DNA polymerase alpha 1, catalytic subunit)
- TFRC (transferrin receptor)
- TNF (tumor necrosis factor)
- TWIST1 (twist family bHLH transcription factor 1)
- ELP1 (elongator acetyltransferase complex subunit 1)
- CTR9 (CTR9 component of Paf1/RNA polymerase II complex)
- CHAF1A (chromatin assembly factor 1 subunit A)
- RAB3GAP2 (RAB3 GTPase activating non-catalytic protein subunit 2)
- LAMP3 (lysosome associated membrane protein 3)
- PIK3R4 (phosphoinositide-3-kinase regulatory subunit 4)
- CIP2A (cellular inhibitor of PP2A)
- ERVK-6 (endogenous retrovirus group K member 6, envelope)
- CCDC8 (coiled-coil domain containing 8 subunit of 3M complex)
- ABO (ABO, alpha 1-3-N-acetylgalactosaminyltransferase and alpha 1-3-galactosyltransferase)
- ALB (albumin)
- ANXA1 (annexin A1)
- CD9 (CD9 molecule)
- CUX1 (cut like homeobox 1)
- FCN2 (ficolin 2)
- GCHFR (GTP cyclohydrolase I feedback regulator)
- HDC (histidine decarboxylase)
- HLA-A (major histocompatibility complex, class I, A)
- HLA-DPB1 (major histocompatibility complex, class II, DP beta 1)
- HLA-DRB5 (major histocompatibility complex, class II, DR beta 5)
- IFNAR1 (interferon alpha and beta receptor subunit 1)
- IL2 (interleukin 2)
- IL2RA (interleukin 2 receptor subunit alpha)
- IL4R (interleukin 4 receptor)
- IL7R (interleukin 7 receptor)
- IL10 (interleukin 10)
- IL12A (interleukin 12A)
- LTA (lymphotoxin alpha)
- MB (myoglobin)
- MNAT1 (MNAT1 component of CDK activating kinase)
- MOG (myelin oligodendrocyte glycoprotein)
- MTR (5-methyltetrahydrofolate-homocysteine methyltransferase)
- MTX1 (metaxin 1)
- MUC1 (mucin 1, cell surface associated)
- NDUFS4 (NADH:ubiquinone oxidoreductase subunit S4)
- OAS1 (2'-5'-oligoadenylate synthetase 1)
- OPN1LW (opsin 1, long wave sensitive)
- RIT1 (Ras like without CAAX 1)
- SAG (S-antigen visual arrestin)
- CCL14 (C-C motif chemokine ligand 14)
- SPINT1 (serine peptidase inhibitor, Kunitz type 1)
- ST14 (ST14 transmembrane serine protease matriptase)
- AURKA (aurora kinase A)
- TG (thyroglobulin)
- TGM1 (transglutaminase 1)
- TLR4 (toll like receptor 4)
- TNFRSF1A (TNF receptor superfamily member 1A)
- TPO (thyroid peroxidase)
- WT1 (WT1 transcription factor)
- CDK5R1 (cyclin dependent kinase 5 regulatory subunit 1)
- PER2 (period circadian regulator 2)
- BTN3A3 (butyrophilin subfamily 3 member A3)
- ARFGEF1 (ARF guanine nucleotide exchange factor 1)
- BTN2A1 (butyrophilin subfamily 2 member A1)
- RIGI (RNA sensor RIG-I)
- HPGDS (hematopoietic prostaglandin D synthase)
- ERVW-1 (endogenous retrovirus group W member 1, envelope)
- SMOC1 (SPARC related modular calcium binding 1)
- CIAO3 (cytosolic iron-sulfur assembly component 3)
- CDCA5 (cell division cycle associated 5)
- ARID2 (AT-rich interaction domain 2)
- LINC01194 (long independently transcribed non-coding RNA 1194)
- MIR206 (microRNA 206)
- ERVK-20 (endogenous retrovirus group K member 20)
- UPK3B (uroplakin 3B)
- ERVK-32 (endogenous retrovirus group K member 32, envelope)

Disease: Rubella
UMLS: C0035920
